Organism: Homo sapiens
Source: DisGeNET, all sources
Class: Disease or Syndrome

Score below 0.1, mostly text-mined (18):
HTR2A, RAD51, ATM, DDX1, EGR1, HLA-A, MXD1, MLH1, NFATC3, NFIX, PML, MAPK3, TRBV20OR9-2, TP53, MAD1L1, IKBKG, CD274, NGLY1

Disease: JC virus infection
UMLS: C0857836
